# Granulocytes, Blood

Organism: Homo sapiens
Source: singleCellBase
Tissue: Blood

Markers, PMID 28091601 (2):
- CXCL8 (C-X-C motif chemokine ligand 8)
- AZU1 (azurocidin 1)

Markers, PMID 30810468 (2):
AZU1, CXCL8

Markers, PMID 31610612 (12):
- ITGB2 (integrin subunit beta 2)
- ADGRE1 (adhesion G protein-coupled receptor E1)
- FCGR3A (Fc gamma receptor IIIa)
- ITGAM (integrin subunit alpha M)
- LAMP2 (lysosome associated membrane protein 2)
- CEACAM8 (CEA cell adhesion molecule 8)
- ANPEP (alanyl aminopeptidase, membrane)
- LAMP1 (lysosome associated membrane protein 1)
- CCR3 (C-C motif chemokine receptor 3)
- CEACAM1 (CEA cell adhesion molecule 1)
- MPO (myeloperoxidase)
- SELL (selectin L)

Markers, PMID 32614947 (2):
- AZU1 (azurocidin 1)
- PRNT3

Subtypes: Immature granulocytes
Papers: Massively parallel digital transcriptional profiling of single cells | Role of alternative polyadenylation dynamics in acute myeloid leukaemia at single-cell resolution | Molecular heterogeneity unravelled by single-celltranscriptomics in patients with essential thrombocythaemia | Single-cell analyses and machine learning define hematopoietic progenitor and HSC-like cells derived from Human PSCs
